Organism: Xenopus tropicalis
Source: Gene Ontology annotations
Aspect: cellular component
Evidence codes: IBA biological aspect of ancestor

Genes annotated directly (1):
- hspb8 (heat shock protein family B (small) member 8): part of, IBA

Further genes annotated to more specific terms (8):
- cct3 (chaperonin containing TCP1 subunit 3)
- tcp1 (t-complex 1)
- cct4 (chaperonin containing TCP1 subunit 4)
- cct8 (chaperonin containing TCP1 subunit 8)
- cct5 (chaperonin containing TCP1 subunit 5)
- cct7 (chaperonin containing TCP1 subunit 7)
- cct6a (chaperonin containing TCP1 subunit 6A)
- cct2 (chaperonin containing TCP1 subunit 2)

GO term: protein folding chaperone complex
A protein complex required for the non-covalent folding or unfolding, maturation, stabilization or assembly or disassembly of macromolecular structures. Usually active during or immediately after completion of translation. Many chaperone complexes contain heat shock proteins.
Identifier: GO:0101031
Parent terms: is a intracellular protein-containing complex
Child terms with annotated genes: chaperonin-containing T-complex (8)
